Gene set: SUMO transferase activity
Species: Homo sapiens
Database: Harmonizome dataset GO Molecular Function Annotations 2023
Description: Catalysis of the transfer of SUMO from one protein to another via the reaction X-SUMO + Y --> Y-SUMO + X, where both X-SUMO and Y-SUMO are covalent linkages. (Gene Ontology, GO_0019789)
Link: http://amigo.geneontology.org/amigo/term/GO:0019789
Set type: molecular function
Association: gene-molecular function associations from curated gene annotations
Measurement: association by literature curation

Genes (25):
- CBX4 (chromobox 4)
- EGR2 (early growth response 2)
- HDAC4 (histone deacetylase 4)
- HDAC9 (histone deacetylase 9)
- KIAA1586 (KIAA1586)
- MDM2 (MDM2 proto-oncogene)
- MUL1 (mitochondrial E3 ubiquitin protein ligase 1)
- NSMCE2 (NSE2 SUMO ligase component of SMC5/6 complex)
- PIAS1 (protein inhibitor of activated STAT 1)
- PIAS2 (protein inhibitor of activated STAT 2)
- PIAS3 (protein inhibitor of activated STAT 3)
- PIAS4 (protein inhibitor of activated STAT 4)
- PML (PML nuclear body scaffold)
- RANBP2 (RAN binding protein 2)
- RNF212 (ring finger protein 212)
- RNF212B (ring finger protein 212B)
- TOPORS (TOP1 binding arginine/serine rich protein, E3 ubiquitin ligase)
- TRIM27 (tripartite motif containing 27)
- TRIM28 (tripartite motif containing 28)
- UBE2I (ubiquitin conjugating enzyme E2 I)
- UHRF2 (ubiquitin like with PHD and ring finger domains 2)
- ZBED1 (zinc finger BED-type containing 1)
- ZMIZ1 (zinc finger MIZ-type containing 1)
- ZMIZ2 (zinc finger MIZ-type containing 2)
- ZNF451 (zinc finger protein 451)
